Organism: Homo sapiens
Source: CellMarker 2.0
Tissue: Peripheral blood
Condition: normal

Marker genes (9):
- CD14 (CD14 molecule): experiment (PMID 25799053)
- CD33 (CD33 molecule): experiment (PMID 25799053)
- CEACAM8 (CEA cell adhesion molecule 8): reported as CD66b; experiment (PMID 25799053)
- FCGR3A (Fc gamma receptor IIIa): reported as CD16; experiment (PMID 25799053)
- FUT4 (fucosyltransferase 4): reported as CD15; experiment (PMID 25799053)
- HLA-DR: experiment (PMID 25799053)
- IL3RA (interleukin 3 receptor subunit alpha): reported as CD123; experiment (PMID 25799053)
- ITGAM (integrin subunit alpha M): experiment (PMID 25799053)
- ITGAX (integrin subunit alpha X): experiment (PMID 25799053)

Cell type: CD16+ dendritic cell, Peripheral blood
Cell Ontology: CL:0002532
Papers: A method for identification and analysis of non-overlapping myeloid immunophenotypes in humans. PloS one 2015 (PMID 25799053)
